Gene set: response to hydrogen peroxide (GO:0042542)
Species: Caenorhabditis elegans
Database: WormEnrichr library GO Biological Process AutoRIF
Set type: genes linked to the term through PubMed papers that mention both

Genes (40):
- skn-1 (BZIP domain-containing protein;Protein skinhead-1)
- prdx-3 (putative peroxiredoxin prdx-3)
- sir-2.1 (NAD-dependent protein deacetylase sir-2.1)
- mth-1 (GPS domain-containing protein)
- pash-1 (DRBM domain-containing protein)
- age-1 (Phosphatidylinositol 3-kinase age-1)
- hsp-6 (Heat shock protein hsp-6)
- unc-49 (Gamma-aminobutyric acid receptor subunit beta;Neur_chan_memb domain-containing protein;Neurotransmitter-gated ion-channel ligand-binding domain-containing protein;Neurotransmitter-gated ion-channel transmembrane domain-containing protein;uncharacterized protein)
- tsp-17 (Tetraspanin-17)
- npr-1 (Neuropeptide receptor npr-1)
- oxi-1 (Ubiquitin-protein ligase E3B)
- prdx-2 (Peroxiredoxin prdx-2)
- crt-1 (Calreticulin)
- tald-1 (Transaldolase)
- hif-1 (Hypoxia-inducible factor 1;PAS domain-containing protein)
- gcy-5 (Receptor-type guanylate cyclase gcy-5)
- gcy-22 (Receptor-type guanylate cyclase gcy-22)
- mev-1 (Succinate dehydrogenase cytochrome b560 subunit, mitochondrial)
- hsp-16.2 (Heat shock protein hsp-16.2;SHSP domain-containing protein)
- ref-1 (Regulator of fusion ref-1)
- hsp-70 (Heat shock protein 70)
- ftn-2 (Ferritin)
- hlh-29 (BHLH domain-containing protein)
- glit-1 (Neuroligin-like protein glit-1)
- hsp-4 (Endoplasmic reticulum chaperone BiP homolog;Heat shock 70 kDa protein D)
- gur-3 (Gustatory receptor family protein 3)
- bli-3 (Dual oxidase 1)
- hlh-30 (Helix-loop-helix protein 30)
- ctl-1 (Catalase-2)
- jnk-1 (Stress-activated protein kinase jnk-1)
- ndx-1 (Putative nudix hydrolase 1)
- lite-1 (High-energy light unresponsive protein 1)
- daf-16 (Forkhead box protein O)
- gst-4 (Glutathione S-transferase 4)
- ftn-1 (Ferritin)
- gcs-1 (Glutamate--cysteine ligase)
- nsy-1 (Mitogen-activated protein kinase kinase kinase nsy-1;mitogen-activated protein kinase kinase kinase)
- rle-1 (Regulation of longevity by E3 ubiquitin-protein ligase)
- sod-3 (Superoxide dismutase)
- jkk-1 (Dual specificity mitogen-activated protein kinase kinase jkk-1)
